potassium ion transport
Saccharomyces cerevisiae S288C, Gene Ontology annotations

The directed movement of potassium ions (K+) into, out of or within a cell, or between cells, by means of some agent such as a transporter or pore.

Identifier: GO:0006813
Synonyms: cellular potassium ion transport
Parent terms: is a metal ion transport
Child terms with annotated genes: potassium ion transmembrane transport (16)
Aspect: biological process
Evidence codes: IBA biological aspect of ancestor; IGI genetic interaction; IMP mutant phenotype

Genes annotated directly (7):
- ENA1 (Na(+)/Li(+)-exporting P-type ATPase ENA1): involved in, IMP PMID:11932440; IBA
- ENA2 (Na(+)-exporting P-type ATPase ENA2): involved in, IMP PMID:11932440; IBA
- ENA5 (putative Na(+)-exporting P-type ATPase ENA5): involved in, IBA
- MDM38 (ribosome-binding protein MDM38): involved in, IMP PMID:15904662; IGI with MRX19 PMID:20197279; IGI with YLH47 PMID:20197279
- MRX19 (Mrx19p): involved in, IGI with MDM38 PMID:20197279; IGI with YLH47 PMID:20197279; IBA
- VNX1 (calcium/hydrogen antiporter): involved in, IMP PMID:17588950
- YLH47 (Ylh47p): involved in, IGI with MRX19 PMID:20197279; IGI with MDM38 PMID:20197279

Further genes annotated to more specific terms (12):
- KHA1 (Kha1p)
- KCH1 (Kch1p)
- QDR2 (cation transporter)
- VHC1 (Vhc1p)
- TOK1 (Tok1p)
- NHX1 (bifunctional K:H/Na:H antiporter NHX1)
- TRK2 (Trk2p)
- YVC1 (Yvc1p)
- VCX1 (Vcx1p)
- TRK1 (Trk1p)
- NHA1 (Nha1p)
- PRM6 (pheromone-regulated K(+) transporter PRM6)
